Compound: PD245384
Species: Homo sapiens
Database: Probes & Drugs

Targets (4):
- ALDH1A1 (aldehyde dehydrogenase 1 family member A1): biochemical pActivity 4.55
- KDM4E (lysine demethylase 4E): biochemical pActivity 4.55
- AMPC: biochemical pActivity 4.6
- RORC (RAR related orphan receptor C): biochemical pActivity 6.3
